Relations of Homo sapiens RPS18 in curated interaction databases, through Pathway Commons

RPS18 interacts with AAR2 (BioGRID) [PMID 28515276]; AATF (BioGRID) [PMID 31363146]; ACE2 (BioGRID) [PMID 36057605]; ACO2 (BioGRID) [PMID 27684187]; ACOT8 (DIP) [PMID 26596467]; ACTB (IntAct) [PMID 15047060]; ACTC1 (BioGRID) [PMID 30890647]; AGO1 (IntAct) [PMID 17932509]; AGO2 (IntAct) [PMID 17932509]; AGO4 (IntAct/BioGRID) [PMID 19167051]; AHSA1 (BioGRID) [PMID 26693507]; ANLN (BioGRID) [PMID 31586073]; ANXA1 (IntAct) [PMID 15047060]; ANXA2 (IntAct) [PMID 15047060]; ANXA6 (IntAct) [PMID 15047060]; APEX1 (BioGRID) [PMID 28986522]; APP (BioGRID) [PMID 21244100, 21832049]; ARAF (BioGRID) [PMID 29777862]; ARIH2 (BioGRID) [PMID 31253590]; ASXL1 (BioGRID) [PMID 36180891]; ASXL2 (BioGRID) [PMID 36180891]; ASXL3 (BioGRID) [PMID 36180891]; ATG13 (BioGRID) [PMID 35271311]; ATP1B2 (BioGRID) [PMID 26344197]; ATP5F1A (IntAct) [PMID 15047060].
RPS18 interacts with ATP6V0A1 (BioGRID) [PMID 22939629]; ATP6V1D (BioGRID) [PMID 22939629]; AURKB (BioGRID) [PMID 31586073]; BAG2 (IntAct) [PMID 18457437]; BAP1 (BioGRID) [PMID 35446349]; BIRC3 (BioGRID) [PMID 30948266]; BRCA1 (BioGRID) [PMID 26831064]; BRD4 (BioGRID) [PMID 30554943]; BTF3 (BioGRID) [PMID 33644029]; BTRC (BioGRID) [PMID 25900982, 36199071]; BYSL (BioGRID) [PMID 35271311]; C1QBP (IntAct) [PMID 26184334]; CAMK2D (BioGRID/HPRD) [PMID 12145273]; CAND1 (BioGRID) [PMID 21145461]; CAPRIN1 (BioGRID) [PMID 35271311]; CAPZB (BioGRID) [PMID 35271311]; CCDC8 (BioGRID) [PMID 24711643]; CCNB1 (BioGRID) [PMID 27030811]; CCNF (BioGRID) [PMID 33729478, 36114006]; CD4 (IntAct) [PMID 15047060]; CD81 (BioGRID) [PMID 23463506]; CDK2 (BioGRID) [PMID 21319273]; CDK7 (BioGRID) [PMID 36042349]; CDK9 (BioGRID) [PMID 26209609]; CEP250 (BioGRID) [PMID 23443559].
RPS18 interacts with CEP57 (BioGRID) [PMID 23443559]; CFTR (IntAct) [PMID 29924966, 36012204]; CHD3 (BioGRID) [PMID 28977666]; CHD4 (BioGRID) [PMID 28977666]; CHMP4B (BioGRID) [PMID 31586073]; CHMP4C (BioGRID) [PMID 31586073]; CIC (BioGRID) [PMID 29844126]; CIT (BioGRID) [PMID 31586073]; COPS5 (BioGRID) [PMID 21145461]; CRB1 (IntAct) [PMID 26184334]; CRY1 (IntAct) [PMID 23133559]; CSNK2A1 (IntAct/BioGRID) [PMID 22113938, 35271311]; CSNK2A2 (BioGRID) [PMID 35271311]; CTBP1 (IntAct) [PMID 31041561]; CTCF (BioGRID) [PMID 35271311]; CUL1 (BioGRID) [PMID 21145461]; CUL2 (BioGRID) [PMID 21145461]; CUL3 (BioGRID) [PMID 21145461, 35563538]; CUL4A (BioGRID) [PMID 21145461]; CUL4B (BioGRID) [PMID 21145461]; CUL7 (BioGRID) [PMID 24711643]; CYLD (BioGRID) [PMID 27591049]; DCPS (BioGRID) [PMID 29478914]; DDRGK1 (BioGRID) [PMID 32807901]; DDX21 (BioGRID) [PMID 35271311].
RPS18 interacts with DDX24 (BioGRID) [PMID 35864588]; DDX3X (IntAct) [PMID 15047060]; DDX5 (IntAct) [PMID 15047060]; DDX6 (IntAct/BioGRID) [PMID 26184334, 35271311]; DHRS2 (IntAct) [PMID 15047060]; DHX9 (IntAct) [PMID 26184334]; DIPK2A (IntAct) [PMID 29666759]; DNAJA3 (BioGRID) [PMID 22939629]; DNAJC2 (BioGRID) [PMID 35271311]; DOT1L (BioGRID) [PMID 35850772]; DRG1 (BioGRID) [PMID 35271311]; DUX4 (IntAct/BioGRID) [PMID 26816005]; ECT2 (BioGRID) [PMID 31586073]; EDC3 (IntAct) [PMID 26184334]; EEF1B2 (IntAct) [PMID 15047060]; EFTUD2 (BioGRID) [PMID 28515276]; EGFR (IntAct) [PMID 24189400]; EIF2S3 (BioGRID) [PMID 35271311]; EIF3A (BioGRID) [PMID 22863883]; EIF3B (IntAct/BioGRID) [PMID 15047060, 35271311]; EIF3C (IntAct) [PMID 15047060]; EIF3CL (BioGRID) [PMID 22863883]; EIF3D (IntAct/BioGRID) [PMID 15047060, 22863883]; EIF3E (IntAct/BioGRID) [PMID 15047060, 22863883, 26496610]; EIF3G (BioGRID) [PMID 35271311].
RPS18 interacts with EIF3I (IntAct) [PMID 15047060]; EIF3K (IntAct) [PMID 15047060]; EIF3L (BioGRID) [PMID 22863883]; EIF3M (IntAct) [PMID 15047060]; EIF4A2 (IntAct) [PMID 15047060]; EIF4B (BioGRID) [PMID 29228324]; EIF4G1 (BioGRID) [PMID 24248602]; EIF5 (BioGRID) [PMID 35271311]; EMC9 (BioGRID) [PMID 35271311]; ENO1 (IntAct) [PMID 15047060, 26184334]; ENY2 (BioGRID) [PMID 35271311]; ERG (BioGRID) [PMID 21575865]; ESR1 (IntAct/BioGRID) [PMID 21182203, 21182205]; ESR2 (IntAct/BioGRID) [PMID 21182203, 25604459]; EZH2 (BioGRID) [PMID 36517590]; FANCD2 (BioGRID) [PMID 31180492]; FARSB (IntAct) [PMID 15047060]; FASTKD3 (IntAct) [PMID 20869947]; FAU (IntAct/BioGRID) [PMID 22863883, 25901680, 29143818]; FBL (IntAct/BioGRID) [PMID 29568061]; FBP1 (BioGRID) [PMID 32041737]; FBXO7 (BioGRID) [PMID 27503909]; FBXW7 (BioGRID) [PMID 33658012]; FGF13 (BioGRID) [PMID 33961781]; FHIP2B (IntAct) [PMID 34882091].
RPS18 interacts with FN1 (BioGRID) [PMID 19738201]; FOLR1 (BioGRID) [PMID 34185411]; FUS (IntAct) [PMID 27460707]; FZR1 (BioGRID) [PMID 33306668]; G3BP1 (IntAct/BioGRID) [PMID 34901782, 35271311]; G3BP2 (BioGRID) [PMID 35271311]; GABARAP (IntAct) [PMID 20562859]; GABARAPL1 (IntAct) [PMID 20562859]; GABARAPL2 (IntAct) [PMID 20562859]; GAPDH (IntAct) [PMID 15047060]; GNAI2 (IntAct) [PMID 15047060]; GRB2 (IntAct) [PMID 12577067]; GRWD1 (BioGRID) [PMID 29991511]; GSK3A (IntAct/BioGRID) [PMID 30824926]; GSK3B (IntAct/BioGRID) [PMID 30824926]; GSPT1 (BioGRID) [PMID 35271311]; H1-5 (BioGRID) [PMID 33961781]; H2AB2 (BioGRID) [PMID 33961781]; H2AB3 (BioGRID) [PMID 33961781]; H2AX (IntAct/BioGRID) [PMID 28514442, 33961781]; H2BC10 (IntAct) [PMID 15047060]; H2BC4 (IntAct) [PMID 15047060]; H2BC6 (IntAct) [PMID 15047060]; H2BC7 (IntAct) [PMID 15047060]; H2BC8 (IntAct) [PMID 15047060].
RPS18 interacts with H3C1 (BioGRID) [PMID 26527279]; H3C10 (BioGRID) [PMID 26527279]; H3C11 (BioGRID) [PMID 26527279]; H3C12 (BioGRID) [PMID 26527279]; H3C2 (BioGRID) [PMID 26527279]; H3C3 (BioGRID) [PMID 26527279]; H3C4 (BioGRID) [PMID 26527279]; H3C6 (BioGRID) [PMID 26527279]; H3C7 (BioGRID) [PMID 26527279]; H3C8 (BioGRID) [PMID 26527279]; H4C1 (BioGRID) [PMID 30804502]; H4C11 (BioGRID) [PMID 30804502]; H4C12 (BioGRID) [PMID 30804502]; H4C13 (BioGRID) [PMID 30804502]; H4C14 (BioGRID) [PMID 30804502]; H4C15 (BioGRID) [PMID 30804502]; H4C16 (BioGRID) [PMID 30804502]; H4C2 (BioGRID) [PMID 30804502]; H4C3 (BioGRID) [PMID 30804502]; H4C4 (BioGRID) [PMID 30804502]; H4C5 (BioGRID) [PMID 30804502]; H4C6 (BioGRID) [PMID 30804502]; H4C8 (BioGRID) [PMID 30804502]; H4C9 (BioGRID) [PMID 30804502]; HCN3 (DIP) [PMID 26596467].
RPS18 interacts with HDAC6 (BioGRID) [PMID 26643866, 35676659]; HEXIM1 (BioGRID) [PMID 29845934]; HEY1 (BioGRID) [PMID 27129302]; HMGB1 (IntAct/BioGRID) [PMID 29721183]; HMGB2 (BioGRID) [PMID 35271311]; HNF4A (BIND) [PMID 14988562]; HNRNPA1 (IntAct) [PMID 15047060, 26184334]; HNRNPA2B1 (IntAct) [PMID 15047060, 26184334]; HNRNPD (IntAct) [PMID 15047060]; HNRNPH1 (IntAct) [PMID 15047060]; HNRNPK (IntAct) [PMID 16518874]; HNRNPU (IntAct/BioGRID) [PMID 26496610]; HOOK2 (IntAct) [PMID 34882091]; HSF1 (BioGRID) [PMID 36339263]; HSP90AA1 (IntAct) [PMID 15047060]; HSP90AB1 (IntAct) [PMID 15047060]; HSPA5 (BioGRID) [PMID 36042349]; HSPA8 (IntAct) [PMID 15047060]; HSPD1 (IntAct) [PMID 15047060]; HUWE1 (BioGRID) [PMID 25147182]; ICAM1 (BioGRID) [PMID 23463506]; IGF2BP3 (BioGRID) [PMID 35031058]; IGSF8 (BioGRID) [PMID 23463506]; ILF3 (BioGRID) [PMID 35271311]; INS (BioGRID) [PMID 32457219].
RPS18 interacts with INSIG2 (BioGRID) [PMID 32322062]; ITFG1 (BioGRID) [PMID 25437307]; ITGA4 (BioGRID) [PMID 22623428]; IVNS1ABP (IntAct) [PMID 26184334]; JUN (IntAct) [PMID 25609649]; KAT6A (BioGRID) [PMID 36180891]; KATNIP (IntAct) [PMID 26714646]; KBTBD4 (BioGRID) [PMID 33417871]; KCNN1 (IntAct/BioGRID) [PMID 30021884]; KDR (IntAct) [PMID 31585087]; KIF14 (BioGRID) [PMID 31586073]; KIF20A (BioGRID) [PMID 31586073]; KIF23 (BioGRID) [PMID 31586073]; KPNB1 (IntAct) [PMID 15047060]; KRR1 (BioGRID) [PMID 26344197]; LAMTOR3 (BioGRID) [PMID 22939629]; LARP1 (BioGRID) [PMID 22863883]; LARP7 (BioGRID) [PMID 26725010, 29845934]; LCK (IntAct) [PMID 15047060]; LOXL2 (BioGRID) [PMID 31409639]; LRPPRC (IntAct) [PMID 15047060]; LRRK2 (IntAct) [PMID 24725412, 31046837]; LSM12 (IntAct) [PMID 26184334]; LSM14A (IntAct) [PMID 26184334]; LSM14B (IntAct) [PMID 26184334].
RPS18 interacts with MAP3K14 (IntAct/BioGRID) [PMID 14743216, 31980649]; MAPT (IntAct) [PMID 26269332, 35063084]; MBD4 (BioGRID) [PMID 31476572]; MCM2 (BioGRID) [PMID 25963833]; MCM5 (BioGRID) [PMID 25963833]; MEN1 (BioGRID) [PMID 35850772]; MEPCE (BioGRID) [PMID 29845934]; METAP2 (BioGRID) [PMID 35271311]; METTL14 (IntAct/BioGRID) [PMID 29507755]; MEX3C (IntAct) [PMID 22863774]; MICALL2 (BioGRID) [PMID 36307841]; MME (IntAct) [PMID 15047060]; MRPL2 (BioGRID) [PMID 22939629]; MRPL22 (BioGRID) [PMID 22939629]; MRPL24 (BioGRID) [PMID 26344197]; MRPL3 (BioGRID) [PMID 22939629]; MRPL4 (BioGRID) [PMID 22939629]; MRPL43 (BioGRID) [PMID 22939629]; MRPL51 (BioGRID) [PMID 22939629]; MRPL52 (BioGRID) [PMID 22939629]; MRPL58 (BioGRID) [PMID 22939629]; MRPS10 (BioGRID) [PMID 26344197]; MRPS9 (BioGRID) [PMID 22939629]; MSX2 (BioGRID) [PMID 35356984]; MTF1 (BioGRID) [PMID 28416769].
RPS18 interacts with MYC (BioGRID) [PMID 29467282, 35013218, 36424410]; MYCN (BioGRID) [PMID 35013218]; MYL12A (IntAct) [PMID 15047060]; MYL6 (IntAct) [PMID 15047060]; NCAPH (BioGRID) [PMID 35271311]; NCBP1 (IntAct) [PMID 32960270]; NCBP2 (IntAct) [PMID 32960270]; NCBP3 (IntAct) [PMID 32960270]; NCL (IntAct/BioGRID) [PMID 15047060, 27049334]; NDN (BioGRID) [PMID 32529326]; NEK4 (IntAct/BioGRID) [PMID 25798074]; NFKB1 (IntAct) [PMID 25609649]; NFKB2 (IntAct) [PMID 14743216]; NOS2 (BioGRID) [PMID 23438482]; NPM1 (IntAct/BioGRID) [PMID 15047060, 26496610]; NR2C2 (BioGRID) [PMID 30463901]; NUDCD2 (BioGRID) [PMID 32665550]; OTUD6B (BioGRID) [PMID 36059274]; PAFAH1B1 (BioGRID) [PMID 37689310]; PAGE4 (BioGRID) [PMID 32698014]; PAK4 (IntAct) [PMID 29100370]; PAN2 (BioGRID) [PMID 23398456]; PARD3 (BioGRID) [PMID 18685789]; PATL1 (IntAct) [PMID 26184334]; PCDH7 (BioGRID) [PMID 36762613].
RPS18 interacts with PDZD8 (BioGRID) [PMID 35271311]; PHB1 (IntAct/BioGRID) [PMID 15047060, 27025967]; PHF6 (BioGRID) [PMID 22720776]; PIAS1 (BioGRID) [PMID 34537242]; PIH1D1 (BioGRID) [PMID 28515276]; PINK1 (BioGRID) [PMID 31300519]; PKHD1 (BioGRID) [PMID 18685789]; PLEKHA4 (BioGRID) [PMID 31091453]; PPP1CA (BioGRID) [PMID 29669786]; PPP1CC (BioGRID) [PMID 30344098]; PRC1 (BioGRID) [PMID 31586073]; PRKAB2 (IntAct) [PMID 24625528]; PRKN (BioGRID) [PMID 32929329, 35256949, 35509820]; PRPF8 (BioGRID) [PMID 28515276]; PRR3 (BioGRID) [PMID 33961781]; PSMD9 (BioGRID) [PMID 34077860]; PSME3 (BioGRID) [PMID 35271311]; PSPC1 (BioGRID) [PMID 35271311]; PTPN11 (IntAct) [PMID 31585087]; PYM1 (BioGRID) [PMID 22863883]; RACK1 (IntAct/BioGRID) [PMID 15047060, 22863883, 25901680, 29143818, 35271311]; RAD21 (BioGRID) [PMID 22145905]; RAN (IntAct) [PMID 15047060]; RARA (BioGRID) [PMID 26496610]; RBM39 (BioGRID) [PMID 28302793, 35271311].
RPS18 interacts with RBM42 (BioGRID) [PMID 35271311]; RBM45 (IntAct/BioGRID) [PMID 26979993]; RBM8A (BioGRID) [PMID 35271311]; RBX1 (BioGRID) [PMID 30349055]; RC3H1 (BioGRID) [PMID 30209976]; RC3H2 (BioGRID) [PMID 30209976]; RCHY1 (BioGRID) [PMID 34091597]; RECQL4 (BioGRID) [PMID 29229926]; REST (BioGRID) [PMID 27976729]; RICTOR (IntAct) [PMID 17461779]; RIGI (BioGRID) [PMID 32513696]; RIN3 (BioGRID) [PMID 32552912]; RIOK1 (BioGRID) [PMID 21081503]; RIOK3 (BioGRID) [PMID 35271311]; RNF113A (BioGRID) [PMID 35819319]; RNF123 (BioGRID) [PMID 29676528]; RNF181 (BioGRID) [PMID 29511261]; RNF31 (BioGRID) [PMID 27545878]; RNF4 (BioGRID) [PMID 29180619]; RPL10 (IntAct/BioGRID) [PMID 26344197, 26496610]; RPL10A (IntAct/BioGRID) [PMID 25901680, 26344197, 29143818]; RPL10L (IntAct) [PMID 25901680, 29143818]; RPL11 (IntAct/BioGRID) [PMID 15047060, 25901680, 26344197, 29143818, 35271311]; RPL12 (IntAct/BioGRID) [PMID 26184334, 26344197]; RPL13 (IntAct/BioGRID) [PMID 25901680, 26344197, 29143818].
RPS18 interacts with RPL13A (IntAct/BioGRID) [PMID 25901680, 26344197, 29143818]; RPL14 (IntAct/BioGRID) [PMID 25901680, 26344197, 29143818]; RPL15 (IntAct/BioGRID) [PMID 25901680, 26344197, 29143818]; RPL17 (IntAct/BioGRID) [PMID 25901680, 26344197, 29143818]; RPL18 (IntAct/BioGRID) [PMID 15047060, 25901680, 26344197, 29143818]; RPL18A (IntAct/BioGRID) [PMID 25901680, 26344197, 29143818]; RPL19 (IntAct/BioGRID) [PMID 25901680, 26344197, 29143818, 35271311]; RPL21 (IntAct/BioGRID) [PMID 25901680, 26344197, 29143818]; RPL22 (IntAct/BioGRID) [PMID 15047060, 25901680, 26184334, 26344197, 29143818]; RPL23 (IntAct/BioGRID) [PMID 25901680, 26344197, 29143818]; RPL23A (IntAct/BioGRID) [PMID 25901680, 26344197, 29143818]; RPL24 (IntAct/BioGRID) [PMID 25901680, 26344197, 29143818]; RPL26 (IntAct/BioGRID) [PMID 25901680, 26344197, 29143818]; RPL26L1 (BioGRID) [PMID 26344197]; RPL27 (IntAct/BioGRID) [PMID 25901680, 26344197, 29143818]; RPL27A (IntAct/BioGRID) [PMID 25901680, 26344197, 29143818]; RPL28 (IntAct/BioGRID) [PMID 22863883, 25901680, 29143818]; RPL29 (IntAct) [PMID 25901680, 29143818]; RPL3 (IntAct/BioGRID) [PMID 25901680, 26344197, 29143818]; RPL30 (IntAct/BioGRID) [PMID 25901680, 26344197, 29143818]; RPL31 (IntAct/BioGRID) [PMID 25901680, 26344197, 29143818, 33961781]; RPL32 (IntAct/BioGRID) [PMID 25901680, 29143818, 35271311]; RPL34 (IntAct/BioGRID) [PMID 25901680, 26344197, 29143818]; RPL35 (IntAct/BioGRID) [PMID 25901680, 26344197, 29143818, 33961781]; RPL35A (IntAct/BioGRID) [PMID 25901680, 26344197, 29143818].
RPS18 interacts with RPL36 (IntAct/BioGRID) [PMID 25901680, 26344197, 29143818]; RPL36A (IntAct) [PMID 25901680, 29143818]; RPL37 (IntAct) [PMID 25901680, 29143818]; RPL37A (IntAct/BioGRID) [PMID 25901680, 26344197, 29143818]; RPL38 (IntAct/BioGRID) [PMID 25901680, 26344197, 29143818]; RPL39 (IntAct/BioGRID) [PMID 25901680, 26344197, 29143818]; RPL3L (BioGRID) [PMID 26344197]; RPL4 (IntAct/BioGRID) [PMID 25901680, 26344197, 29143818, 35271311]; RPL41 (IntAct) [PMID 25901680, 29143818]; RPL5 (IntAct/BioGRID) [PMID 25901680, 26344197, 29143818, 35271311]; RPL6 (IntAct/BioGRID) [PMID 25901680, 26344197, 29143818]; RPL7 (IntAct/BioGRID) [PMID 15047060, 25901680, 26344197, 29143818]; RPL7A (IntAct/BioGRID) [PMID 15047060, 25901680, 26344197, 29143818]; RPL8 (IntAct/BioGRID) [PMID 25901680, 26344197, 29143818]; RPL9 (IntAct/BioGRID) [PMID 25901680, 26344197, 29143818]; RPL9P7 (IntAct/BioGRID) [PMID 25901680, 26344197, 29143818]; RPL9P8 (IntAct/BioGRID) [PMID 25901680, 26344197, 29143818]; RPLP0 (IntAct/BioGRID) [PMID 15047060, 26184334, 26344197]; RPLP1 (IntAct/BioGRID) [PMID 15047060, 26344197]; RPLP2 (BioGRID) [PMID 26344197]; RPS10 (IntAct/BioGRID) [PMID 15047060, 22863883, 25901680, 26344197, 29143818, 33961781]; RPS11 (IntAct/BioGRID) [PMID 25901680, 26344197, 29143818, 35271311]; RPS12 (IntAct/BioGRID) [PMID 15047060, 22863883, 26344197, 29143818]; RPS13 (IntAct/BioGRID) [PMID 15047060, 22863883, 25901680, 26184334, 26344197, 29143818]; RPS14 (IntAct/BioGRID) [PMID 22863883, 25901680, 26184334, 26344197, 29143818].
RPS18 interacts with RPS15 (IntAct/BioGRID) [PMID 22939629, 25901680, 26344197, 29143818, 30021884]; RPS15A (IntAct/BioGRID) [PMID 22863883, 25901680, 26344197, 29143818]; RPS16 (IntAct/BioGRID) [PMID 22863883, 25901680, 26344197, 29143818, 35271311]; RPS17 (IntAct) [PMID 25901680, 29143818]; RPS19 (IntAct/BioGRID) [PMID 15047060, 22863883, 25901680, 29143818, 33961781]; RPS2 (IntAct/BioGRID) [PMID 22863883, 25901680, 26344197, 29143818, 33961781, 35271311]; RPS20 (IntAct/BioGRID) [PMID 22863883, 25901680, 26344197, 29143818]; RPS21 (IntAct/BioGRID) [PMID 22863883, 25901680, 29143818]; RPS23 (IntAct/BioGRID) [PMID 22863883, 25901680, 26344197, 29143818]; RPS24 (IntAct/BioGRID) [PMID 15047060, 22863883, 25901680, 29143818]; RPS25 (IntAct/BioGRID) [PMID 22863883, 25901680, 26344197, 29143818]; RPS26 (IntAct/BioGRID) [PMID 22863883, 25901680, 26344197, 29143818]; RPS27 (IntAct/BioGRID) [PMID 22863883, 25901680, 26344197, 29143818, 35271311]; RPS27A (IntAct) [PMID 25901680, 29143818]; RPS28 (IntAct/BioGRID) [PMID 22863883, 25901680, 29143818]; RPS29 (IntAct/BioGRID) [PMID 22863883, 25901680, 29143818]; RPS3 (IntAct/BioGRID) [PMID 22863883, 25901680, 26344197, 29143818, 33961781]; RPS3A (IntAct/BioGRID) [PMID 15047060, 22863883, 25901680, 26344197, 29143818, 33961781]; RPS4X (IntAct/BioGRID) [PMID 6188845, 15047060, 22863883, 25901680, 26344197, 29143818]; RPS5 (IntAct/BioGRID) [PMID 22863883, 25901680, 26344197, 29143818]; RPS6 (IntAct/BioGRID) [PMID 22863883, 25901680, 26344197, 29143818]; RPS6KB2 (BioGRID) [PMID 25324306, 30320934]; RPS7 (IntAct/BioGRID) [PMID 15047060, 22863883, 25901680, 26344197, 29143818]; RPS8 (IntAct/BioGRID) [PMID 15047060, 22863883, 25901680, 26344197, 29143818]; RPS9 (IntAct/BioGRID) [PMID 15047060, 17461779, 22863883, 25901680, 26344197, 29143818].
RPS18 interacts with RPSA (IntAct/BioGRID) [PMID 15047060, 22863883, 25901680, 26344197, 29143818, 33961781]; RPSA2 (BioGRID) [PMID 33961781]; RRS1 (IntAct/BioGRID) [PMID 28514442, 33961781]; RUFY1 (BioGRID) [PMID 36282215]; SEC61B (BioGRID) [PMID 35271311]; SENP3 (IntAct/BioGRID) [PMID 18259216]; SFN (BioGRID) [PMID 17361185]; SHF (IntAct) [PMID 31585087]; SLFN11 (BioGRID) [PMID 33536335]; SMURF1 (BioGRID) [PMID 23184937]; SNAI1 (BioGRID) [PMID 29331416]; SNRNP70 (BioGRID) [PMID 29802200]; SNRPD3 (IntAct) [PMID 26184334]; SNW1 (IntAct) [PMID 20467437]; SPDL1 (BioGRID) [PMID 30258100]; SPOP (BioGRID) [PMID 32905556]; SPRTN (BioGRID) [PMID 33567341]; SRP19 (BioGRID) [PMID 35271311]; SRP68 (BioGRID) [PMID 35271311]; SRP72 (BioGRID) [PMID 35271311]; SRP9 (BioGRID) [PMID 35271311]; SRSF1 (IntAct) [PMID 26184334]; SSB (BioGRID) [PMID 35271311]; SSRP1 (IntAct) [PMID 15047060]; STAU1 (BioGRID) [PMID 30948266].
RPS18 interacts with STIP1 (BioGRID) [PMID 33239621]; STK4 (IntAct) [PMID 23386615]; TARDBP (BioGRID) [PMID 20020773]; TBK1 (IntAct) [PMID 14743216]; TCIRG1 (BioGRID) [PMID 22939629]; TET2 (BioGRID) [PMID 29735542]; TFCP2 (BioGRID) [PMID 31501420]; TGFB1 (BioGRID) [PMID 27684187]; TMPO (BioGRID) [PMID 28902428]; TNF (IntAct/BioGRID) [PMID 20195357, 27545878]; TNFAIP8L1 (BioGRID) [PMID 35152003]; TNFRSF1B (IntAct) [PMID 14743216]; TNPO1 (IntAct) [PMID 15047060]; TOP2A (BioGRID) [PMID 35271311]; TP53 (BioGRID) [PMID 25144556]; TRIM25 (IntAct) [PMID 22810585]; TRIM28 (BioGRID) [PMID 29955894]; TRIM29 (BioGRID) [PMID 26381412]; TRIM31 (BioGRID) [PMID 34650049]; TRIM37 (BioGRID) [PMID 33194618]; TRIM67 (BioGRID) [PMID 36215168]; TRIP4 (BioGRID) [PMID 27684187]; TSR1 (BioGRID) [PMID 22863883, 35271311]; TUBA1A (IntAct) [PMID 15047060]; TUBB (IntAct) [PMID 15047060].
RPS18 interacts with TUBG1 (BioGRID) [PMID 23443559]; TUBGCP3 (BioGRID) [PMID 23443559]; UBA52 (IntAct) [PMID 25901680, 29143818]; UBAC2 (IntAct) [PMID 22119785]; UBB (IntAct) [PMID 15047060]; UBE2M (BioGRID) [PMID 28581483]; UBL4A (BioGRID) [PMID 23246001]; UFL1 (BioGRID) [PMID 32807901]; USP1 (BioGRID) [PMID 34154657]; USP14 (BioGRID) [PMID 30425250]; USP40 (BioGRID) [PMID 35605301]; USP7 (DIP) [PMID 26596467]; USP9X (DIP) [PMID 26596467]; VCAM1 (IntAct/BioGRID) [PMID 19738201, 22623428]; VCP (BioGRID) [PMID 35562734]; VDAC1 (IntAct) [PMID 15047060]; VDAC2 (IntAct) [PMID 15047060]; VDAC3 (IntAct) [PMID 15047060]; VIM (IntAct) [PMID 15047060]; VIRMA (BioGRID) [PMID 29507755]; VRK1 (BioGRID) [PMID 28927264]; VRK3 (BioGRID) [PMID 28927264]; WDR76 (BioGRID) [PMID 25817432]; WDR77 (BioGRID) [PMID 28977470]; WWP2 (BioGRID) [PMID 31048545].
RPS18 interacts with XPO1 (BioGRID) [PMID 26673895]; YAP1 (BioGRID) [PMID 31501420]; YBX1 (IntAct) [PMID 15047060, 26184334]; YBX2 (BioGRID) [PMID 33961781]; YWHAE (IntAct) [PMID 26184334]; YWHAG (IntAct) [PMID 26184334]; ZC3H18 (IntAct/BioGRID) [PMID 29298432]; ZEB1 (BioGRID) [PMID 34462429]; ZFP36L2 (BioGRID) [PMID 29449217]; ZNF232 (IntAct/BioGRID) [PMID 30021884]; ZNF346 (BioGRID) [PMID 33961781]; ZNF598 (BioGRID) [PMID 28685749]; ZRANB1 (BioGRID) [PMID 35944360].
RPS18 is in a complex with ACTA2 (CORUM) [PMID 12777385]; ACTG2 (CORUM) [PMID 12777385]; BRIX1 (CORUM) [PMID 12777385]; DDX21 (CORUM) [PMID 12777385]; DHX9 (CORUM) [PMID 12777385]; EBNA1BP2 (CORUM) [PMID 12777385]; EEF1A1 (CORUM) [PMID 12777385]; EEF2 (CORUM) [PMID 12777385]; FAU (IntAct/CORUM) [PMID 14681386, 14681455, 15883184, 25901680, 30075139]; FBL (CORUM) [PMID 12777385]; GNL3 (CORUM) [PMID 12777385]; H1-10 (CORUM) [PMID 12777385]; H1-3 (CORUM) [PMID 12777385]; H2BC14 (CORUM) [PMID 12777385]; HNRNPA1 (CORUM) [PMID 12777385]; HNRNPM (CORUM) [PMID 12777385]; HNRNPU (CORUM) [PMID 12777385]; IGF2BP1 (CORUM) [PMID 12777385]; ILF2 (CORUM) [PMID 12777385]; ILF3 (CORUM) [PMID 12777385]; LUC7L2 (CORUM) [PMID 12777385]; LYAR (CORUM) [PMID 12777385]; MYBBP1A (CORUM) [PMID 12777385]; NAP1L1 (CORUM) [PMID 12777385]; NCL (CORUM) [PMID 12777385].
RPS18 is in a complex with NOLC1 (CORUM) [PMID 12777385]; NOP56 (CORUM) [PMID 12777385]; NOP58 (CORUM) [PMID 12777385]; NPM1 (CORUM) [PMID 12777385]; PWP1 (CORUM) [PMID 12777385]; RACK1 (IntAct) [PMID 14681455, 25901680, 30075139]; RBM28 (CORUM) [PMID 12777385]; RNA18S5 (IntAct) [PMID 14681455, 25901680, 30075139]; RPL10 (CORUM) [PMID 12777385, 14681386]; RPL10A (CORUM) [PMID 12777385, 14681386]; RPL11 (CORUM) [PMID 12777385, 14681386]; RPL12 (CORUM) [PMID 12777385, 14681386]; RPL13 (CORUM) [PMID 12777385, 14681386]; RPL13A (CORUM) [PMID 12777385, 14681386]; RPL14 (CORUM) [PMID 12777385, 14681386]; RPL15 (CORUM) [PMID 12777385, 14681386]; RPL17 (CORUM) [PMID 12777385, 14681386]; RPL18 (CORUM) [PMID 12777385, 14681386]; RPL18A (CORUM) [PMID 12777385, 14681386]; RPL19 (CORUM) [PMID 12777385, 14681386]; RPL21 (CORUM) [PMID 12777385, 14681386]; RPL22 (CORUM) [PMID 12777385, 14681386]; RPL23 (CORUM) [PMID 12777385, 14681386]; RPL23A (CORUM) [PMID 12777385, 14681386]; RPL24 (CORUM) [PMID 12777385, 14681386].
RPS18 is in a complex with RPL26 (CORUM) [PMID 12777385, 14681386]; RPL27 (CORUM) [PMID 12777385, 14681386]; RPL27A (CORUM) [PMID 12777385, 14681386]; RPL28 (CORUM) [PMID 12777385, 14681386]; RPL29 (CORUM) [PMID 12777385, 14681386]; RPL3 (CORUM) [PMID 12777385, 14681386]; RPL30 (CORUM) [PMID 12777385, 14681386]; RPL31 (CORUM) [PMID 12777385, 14681386]; RPL32 (CORUM) [PMID 12777385, 14681386]; RPL34 (CORUM) [PMID 14681386]; RPL35 (CORUM) [PMID 12777385, 14681386]; RPL35A (CORUM) [PMID 12777385, 14681386]; RPL36 (CORUM) [PMID 12777385, 14681386]; RPL36A (CORUM) [PMID 12777385, 14681386]; RPL37 (CORUM) [PMID 14681386]; RPL37A (CORUM) [PMID 12777385, 14681386]; RPL38 (CORUM) [PMID 14681386]; RPL39 (CORUM) [PMID 12777385, 14681386]; RPL4 (CORUM) [PMID 12777385, 14681386]; RPL41 (CORUM) [PMID 14681386]; RPL5 (CORUM) [PMID 12777385, 14681386]; RPL6 (CORUM) [PMID 12777385, 14681386]; RPL7 (CORUM) [PMID 12777385, 14681386]; RPL7A (CORUM) [PMID 12777385, 14681386]; RPL8 (CORUM) [PMID 12777385, 14681386].
RPS18 is in a complex with RPL9 (CORUM) [PMID 12777385, 14681386]; RPL9P7 (CORUM) [PMID 12777385, 14681386]; RPL9P8 (CORUM) [PMID 12777385, 14681386]; RPLP0 (CORUM) [PMID 12777385, 14681386]; RPLP1 (CORUM) [PMID 12777385, 14681386]; RPLP2 (CORUM) [PMID 12777385, 14681386]; RPS10 (IntAct/CORUM) [PMID 14681386, 14681455, 15883184, 25901680, 30075139]; RPS11 (IntAct/CORUM) [PMID 12777385, 14681386, 14681455, 15883184, 25901680, 30075139]; RPS12 (IntAct/CORUM) [PMID 12777385, 14681386, 14681455, 15883184, 25901680, 30075139]; RPS13 (IntAct/CORUM) [PMID 12777385, 14681386, 14681455, 15883184, 25901680, 30075139]; RPS14 (IntAct/CORUM) [PMID 12777385, 14681386, 14681455, 15883184, 25901680, 30075139]; RPS15 (IntAct/CORUM) [PMID 12777385, 14681386, 14681455, 15883184, 25901680, 30075139]; RPS15A (IntAct/CORUM) [PMID 12777385, 14681386, 14681455, 15883184, 25901680, 30075139]; RPS16 (IntAct/CORUM) [PMID 12777385, 14681386, 14681455, 15883184, 25901680, 30075139]; RPS17 (IntAct/CORUM) [PMID 12777385, 14681386, 14681455, 15883184, 25901680, 30075139]; RPS19 (IntAct/CORUM) [PMID 14681386, 14681455, 15883184, 25901680, 30075139]; RPS2 (IntAct/CORUM) [PMID 12777385, 14681386, 14681455, 15883184, 25901680, 30075139]; RPS20 (IntAct/CORUM) [PMID 14681386, 14681455, 15883184, 25901680, 30075139]; RPS21 (IntAct/CORUM) [PMID 14681386, 14681455, 15883184, 25901680, 30075139]; RPS23 (IntAct/CORUM) [PMID 12777385, 14681386, 14681455, 15883184, 25901680, 30075139]; RPS24 (IntAct/CORUM) [PMID 12777385, 14681386, 14681455, 15883184, 25901680, 30075139]; RPS25 (IntAct/CORUM) [PMID 14681386, 14681455, 15883184, 25901680, 30075139]; RPS26 (IntAct/CORUM) [PMID 14681386, 14681455, 15883184, 25901680, 30075139]; RPS27 (CORUM) [PMID 14681386]; RPS27A (IntAct/CORUM) [PMID 14681386, 14681455, 15883184, 25901680, 30075139].
RPS18 is in a complex with RPS28 (IntAct/CORUM) [PMID 14681386, 14681455, 15883184, 25901680, 30075139]; RPS29 (IntAct/CORUM) [PMID 12777385, 14681386, 14681455, 15883184, 25901680, 30075139]; RPS3 (IntAct/CORUM) [PMID 14681386, 14681455, 15883184, 25901680, 30075139]; RPS3A (IntAct/CORUM) [PMID 12777385, 14681386, 14681455, 15883184, 25901680, 30075139]; RPS4X (CORUM) [PMID 14681386, 15883184]; RPS4Y1 (CORUM) [PMID 14681386]; RPS5 (IntAct/CORUM) [PMID 14681386, 14681455, 15883184, 25901680, 30075139]; RPS6 (IntAct/CORUM) [PMID 12777385, 14681386, 14681455, 15883184, 25901680, 30075139]; RPS7 (IntAct/CORUM) [PMID 12777385, 14681386, 14681455, 15883184, 25901680, 30075139]; RPS8 (IntAct/CORUM) [PMID 12777385, 14681386, 14681455, 15883184, 25901680, 30075139]; RPS9 (IntAct/CORUM) [PMID 12777385, 14681386, 14681455, 15883184, 25901680, 30075139]; RPSA (IntAct/CORUM) [PMID 14681386, 14681455, 15883184, 25901680, 30075139]; RSL1D1 (CORUM) [PMID 12777385]; SCYL2 (CORUM) [PMID 12777385]; SLC25A5 (CORUM) [PMID 12777385]; SNU13 (CORUM) [PMID 12777385]; SRP14 (CORUM) [PMID 12777385]; SRPK1 (CORUM) [PMID 12777385]; TCOF1 (CORUM) [PMID 12777385]; TOP1 (CORUM) [PMID 12777385]; TUBA1A (CORUM) [PMID 12777385]; TUBB1 (CORUM) [PMID 12777385]; TUFM (CORUM) [PMID 12777385]; U2AF1 (CORUM) [PMID 12777385]; U2AF2 (CORUM) [PMID 12777385].
RPS18 is in a complex with UBA52 (CORUM) [PMID 14681386]; YBX1 (CORUM) [PMID 12777385].